tRNA methyltransferase complex
Xenopus laevis, Gene Ontology annotations

A multimeric protein complex involved in the methylation of specific nucleotides in tRNA.

Identifier: GO:0043527
Parent terms: is a methyltransferase complex
Child terms with annotated genes: tRNA (m1A) methyltransferase complex (4); tRNA (m7G46) methyltransferase complex (2)
Aspect: cellular component
Evidence codes: IEA electronic annotation; ISS sequence or structural similarity

Genes annotated directly (3):
- wdr4.S (WD repeat domain 4 S homeolog): part of, ISS
- thumpd3.L (THUMP domain containing 3 L homeolog): part of, IEA
- thumpd2.L (THUMP domain containing 2 L homeolog): part of, IEA

Further genes annotated to more specific terms (5):
trmt6.L, trmt6.S, trmt61a.L, mettl1.L, trmt61b.L
